Curated Gene Ontology annotations of one organism
Evidence codes: ISS sequence or structural similarity

mitochondrial inner membrane (cellular component, GO:0005743)
- MT-CYB (Cytochrome b): located in, ISS

Organism: Ctenomys latro
